Gene list: chronically
Species: Homo sapiens
Database: Harmonizome dataset GeneRIF Biological Term Annotations
Set type: biological term
Association: gene-biological term associations from literature-supported statements describing functions of genes
Measurement: association by literature curation

Genes (87):
ABCC1 ADORA2B AMY1A APP BCL2 C1QBP C9 CASP3 CAT CCL28 CCR10 CCR5 CD5 CDH1 CDKN2A CGA CHUK CLDN1 CTLA4 CXCL10 DAPK1 DNMT1 ENO2 FAS FASLG
FGF23 FKBP5 FLT1 FTO GSTA4 GSTM1 GSTT1 HAVCR2 HFE HLA-DQB1 HLA-DRB1 HSPA1B HSPA1L ICOS ICOSLG IFNL3 IFNL4 IL10 IL12B IL18 IL1B IL4 IL6 ITGAV ITGB6
ITGB7 KDR LEP LHCGR LILRB1 MLANA MMP1 MMP2 MMP7 MMP9 MYD88 NEWENTRY NFKB1 NUCB2 PDGFRA PON1 PPP3CB PRKAR1A PTGS2 RAP1B RELA RETN RUNX3 SERPINA1 SERPINB3
SOCS3 SRC TARDBP TGFB1 TLR9 TNFRSF10B TNFSF10 TNFSF13B TP53 TYR TYRP1 VWF
